Disease: ABCD syndrome
Species: Xenopus tropicalis
Database: Alliance of Genome Resources disease annotations
Description: A syndrome that is characterized by albinism, black lock, cell migration disorder of the neurocytes of the gut and sensorineural deafness and has material basis in a mutation in the endothelin B receptor gene (EDNRB).
Identifier: DOID:0050600
Synonyms: ABCDS; albinism, black lock, cell migration disorder of the neurocytes of the gut, and deafness
Parent terms: is a autosomal recessive disease; is a Waardenburg syndrome
Evidence codes: IEA electronic annotation

Associated genes (1):
- ednrb (endothelin receptor type B): implicated via orthology, IEA based on EDNRB (Hsa)
